perinucleolar compartment
Gallus gallus, Gene Ontology annotations

The perinucleolar compartment (PNC) is a subnuclear structure associated with, but structurally distinct from, the nucleolus. The PNC contains large amounts of the heterogeneous nuclear ribonucleoprotein complex (hnRNP) called hnRNP 1 (PTB). Many RNA binding proteins as well as RNA polymerase III transcripts are highly enriched in this compartment. PTB and pol III transcripts are required for the integrity of the PNC.

Identifier: GO:0097356
Synonyms: perinucleolar region
Parent terms: is a cellular anatomical structure; part of nuclear lumen
Aspect: cellular component
Evidence codes: IEA electronic annotation

Genes annotated directly (2):
- LOC121109863 (microtubule-actin cross-linking factor 1-like): located in, IEA
- SORL1 (sortilin related receptor 1): located in, IEA
